# Spastic paraplegia-optic atrophy-neuropathy syndrome ORPHA:320406

Organism: Homo sapiens
Source: Enrichr library Orphanet Augmented 2021
Set type: genes associated with a disease
Resource: http://www.orphadata.org/

Genes (102):
ADAM11, ADGRB2, AJM1, ANKRD13B, ANKRD52, APC2, APLP1, ARHGAP33, ARHGAP39, ARVCF, ASIC1, ASPNAT, ATN1, B4GALNT1, B4GALNT4, B4GALT2, B4GAT1, BRSK1, BRSK2, BSN, CADM4, CAMK2N2, CASKIN1, CASKIN2, CBARP,
CDH24, CELSR2, CELSR3, CEP170B, CERS1, CLSTN1, CNIH2, CSNK1E, CSPG5, CTXN1, DCTN1, DMPK, DVL1, EEF1A2, EVI5L, FAM171A2, FAM222A, FASN, FBXL19, FLRT1, FOXK2, GDF1, GIT1, GOLGA2P7, GPC1,
GPRIN1, GPSM1, HCN2, INTS1, KLC2, LLGL1, LRFN3, LRFN4, MAP3K10, MAPK8IP1, MAST2, MEGF8, METRN, MLLT1, MPP2, MTA1, MTSS2, NAT14, NCDN, NLGN2, NSMF, NYAP1, PCBP4, PELP1, PKD1,
PLXNA1, PODXL2, PPFIA3, PRPF40B, PRR36, PRRC2A, PRRC2B, RAB3A, RABL6, RAC3, RAI1, SCAF1, SCRIB, SLC25A22, SLC25A23, SOX12, SPRN, SPTBN2, TMEM198, TMEM201, TMEM59L, TNPO2, UBQLN4, WIZ, ZBTB12,
ZC3H7B, ZNF512B
